Organism: Danio rerio
Source: ZFIN single-gene phenotypes, by affected structure or process
Aspect: biological process

Genes whose perturbation gives this phenotype (2):
- cisha (cytokine inducible SH2 containing protein a): (increased occurrence) WT + MO2-cisha ZDB-PUB-140520-13
- ifnlr1 (interferon lambda receptor 1): (increased occurrence) AB + MO3-ifnlr1 ZDB-PUB-180223-33

Phenotype: cell surface receptor signaling pathway via JAK-STAT
A cell surface receptor signaling pathway in which ligand binding causes the receptor to dimerize, bringing the receptor-associated JAKs into close proximity. The JAKs then phosphorylate and activate each other on tyrosine residues.This leads to the activation of associated STAT protein, causing the STATs to dissociate from the receptor, translocate to the nucleus. The pathway ends with regulation of target gene expression by STAT proteins.
Identifier: GO:0007259
Synonyms: JAK-STAT signal transduction; receptor signaling pathway via JAK-STAT
Parent terms: is a cell surface receptor signaling pathway via STAT
